Organism: Homo sapiens
Source: Enrichr library Rummagene signatures
Set type: gene sets mined from supplementary tables of open-access papers
Resource: https://rummagene.com/

Labelled up (675):
ACAP1, ADAMTS13, ADAMTS16, ADCY5, ADM, AGTPBP1, AHNAK, AIG1, AK2, AK4, AK4P3, AK7, AKAP12, AKAP7, AKR1E2, ALDH8A1, ALDOA, ALDOC, ALKBH5, ALOXE3, ALPK1, ANGPTL4, ANK3, ANKRA2, ANKRD12,
ANKRD37, ANKRD45, ANKZF1, ANO6, AOAH, APAF1, APLF, ARFGEF3, ARHGAP22, ARHGAP45, ARHGEF37, ARID3A, ARID3B, ARL6, ARRDC3, ASB2, ASCC1, ASPH, ATF6, ATG10, ATG13, ATP7A, ATP9A, AUH, AVPI1,
B3GNT4, BACH2, BBX, BCKDHA, BCKDHB, BCKDK, BCL10, BFSP1, BHLHE40, BHLHE41, BIK, BIRC3, BNIP3, BNIP3L, BRCA2, BRIP1, BTG1, C1GALT1, CABIN1, CACNA1C, CACNG8, CALD1, CALN1, CAST, CCDC110,
CCDC28A, CCDC91, CCNB3, CCNG2, CD109, CDA, CDCA7L, CDCP1, CDH1, CDK19, CDNF, CELF5, CEP250, CEP44, CETN3, CFAP221, CFAP43, CHD2, CHSY1, CITED2, CLK3, CLMN, CNTRL, COL13A1, COL1A1,
COL28A1, COQ8A, CORO1C, COX20, CPNE5, CR1, CR1L, CRKL, CRYBG2, CSMD2, CSNK1E, CSRNP1, CSRP2, CUL4B, DARS1, DBP, DCBLD1, DCT, DDIT4, DDR2, DDX50, DEPTOR, DHRS3, DHX32, DHX40,
DIAPH2, DIPK1A, DIPK2A, DNAJC27, DNHD1, DNTTIP1, DOT1L, DPCD, DPYSL4, DRC9, DRD3, DTWD2, DYNC2I1, ECT2L, EFEMP2, EFHD2, EFNA3, EFNA4, EGLN1, EGLN3, ELF3, ELL, ENO1, ENO2, ENPEP,
ERI1, ERICH6, ERO1A, ERRFI1, ESR2, ESYT2, ETS1, EXPH5, FA2H, FAM110C, FAM117B, FAM162A, FAM216A, FANK1, FBLN7, FBXL20, FBXO10, FBXO32, FBXO33, FBXO42, FBXO43, FBXO8, FCHO2, FEM1C, FGD6,
FHAD1, FHIP1A, FKBP15, FOSL2, FOXL1, FOXN3, FOXO3, FUNDC2, GABARAPL1, GABARAPL3, GALK2, GAPDH, GARRE1, GBE1, GDPGP1, GIPR, GJA3, GJC2, GLRX, GNAL, GOLGA1, GPI, GPR137B, GPR155, GPR160,
GPR19, GPRC5A, GPRC5C, GRAMD2B, GSE1, GTF2E1, GTPBP1, GUK1, GYS1, HBP1, HDHD5, HELB, HELZ, HERC3, HERPUD2, HES1, HGD, HIBADH, HILPDA, HIPK3, HIVEP1, HIVEP2, HK1, HK2, HLF,
HMGCL, HNF1B, HPRT1, HSD17B13, HTRA4, HYAL3, IARS2, ICAM5, ID2, IKBIP, IL10RA, IL1RAP, INHBC, INSIG1, INSIG2, INSR, INTS13, INTS6L, IPCEF1, IQCJ-SCHIP1, IRF2BP2, IRS2, ITGA1, JAK1, JMY,
KANTR, KCMF1, KCNMB4, KCTD11, KDM3A, KDM4B, KDM4C, KDM5B, KDM6B, KDSR, KIAA1217, KIAA1549L, KIAA2013, KIF27, KIFAP3, KLF10, KLF9, KLHL24, KMT2E, LANCL3, LBHD1, LDHA, LEKR1, LGALS8, LMAN1L,
LMBRD2, LMLN, LMNTD2, LNPK, LONP1, LOXL2, LPIN2, LPIN3, LRGUK, LRP2BP, LRRC27, LRRC39, LTBP3, MACO1, MAFF, MAFK, MANBA, MAP2K1, MAP3K15, MAP3K2, MAP3K9, MAPK7, MAPK8, MARCHF8, MARCKS,
MATCAP1, MB21D2, MBNL2, MC1R, MEAK7, MEF2C, MEGF6, METTL15, METTL15P1, MFSD8, MIDEAS, MIMS1, MINDY2, MIX23, MKNK2, MNMIP1, MNT, MOB3A, MOGAT1, MPI, MPL, MRE11, MSANTD3-TMEFF1, MTFP1, MTHFR,
MTR, MXD1, MXI1, MYADM, MYLK, MYO1E, NAB2, NAMPT, NARF, NATD1, NBR1, NCKIPSD, NDRG1, NDUFA5, NEBL, NEDD4L, NEDD9, NEK7, NEMP1, NEURL1, NFIL3, NFKB2, NGLY1, NHS, NIBAN1,
NIBAN2, NINL, NLGN1, NOD2, NPEPPS, NR1D1, NR2F2, NREP, NRG4, NT5DC1, NUDT13, NUP58, ODAD1, OGA, OPTN, OSMR, OTUD1, OXSM, OXSR1, P4HA1, PADI1, PAIP2B, PAM, PAQR5, PARP11,
PARP16, PAX5, PCED1B, PCF11, PCMTD1, PDCD4, PDGFB, PDK1, PDK3, PDPR, PDXP, PELI2, PER1, PER2, PEX3, PFKFB3, PFKFB4, PFKL, PFKP, PGAM1, PGAM4, PGK1, PGM1, PGRMC2, PHACTR2,
PHEX, PHF3, PHLPP1, PIGA, PIK3C3, PIK3IP1, PINK1, PITX3, PIWIL2, PIWIL4, PKD1, PKD1L2, PKM, PLEKHA2, PLEKHM3, PLIN2, PLOD1, PLOD2, PLS3, PLXNA3, PMS2, PNPLA8, PNRC1, POFUT4, POLI,
POM121, POM121B, POM121C, PPFIA4, PPME1, PPP1CB, PPP1R13L, PPP1R3B, PPP1R3E, PPP2R2B, PPP2R3A, PPP2R5B, PRELID2, PREP, PROS1, PRSS53, PRX, PTCH1, PTPRH, PTPRM, PTPRR, PUS10, PYGL, QSOX1, R3HCC1L,
RAB11FIP5, RAB20, RAB3A, RAB40C, RAD21L1, RADX, RAPGEF6, RARA, RASSF7, RB1CC1, RBKS, RBM43, RBPJ, RCOR2, RELB, RELL1, RHCE, RHD, RHPN2, RHPN2P1, RIC1, RICTOR, RIGI, RIMKLA, RIOK3,
RIPK4, RLF, RMDN2, RNASE4, RND3, RNF122, RNF128, RNF145, RNF19A, RNF217, RNF223, RNF24, RNMT, RP1L1, RPS6KA5, RRAGD, RRM2, RSBN1, RSPH3, RSPH9, RSRP1, RUNDC1, RXRB, RYBP, S100A10,
SAMTOR, SAP30, SAV1, SAXO1, SBF2, SCAMP1, SCARB1, SCOC, SDHAF3, SEC14L2, SEC61G, SEMA3E, SEMA4B, SEPSECS, SERINC1, SERPINE1, SERTAD2, SFXN3, SGSM2, SH2D4B, SH3D19, SH3GL3, SHB, SIAH2, SIN3A,
SLC11A1, SLC12A6, SLC16A3, SLC1A1, SLC22A13, SLC25A26, SLC25A36, SLC2A1, SLC2A12, SLC2A14, SLC2A3, SLC2A7, SLC31A1, SLC35E1, SLC36A4, SLC45A1, SLC45A2, SLC49A4, SLC6A16, SLC6A6, SLC9B1, SLCO1B1, SLCO1B3, SLCO1B7, SMAD3,
SMAD7, SMAD9, SMAP1, SMAP2, SMYD2, SNAPC1, SNAPC3, SNX25, SNX33, SPDYA, SPICE1, SPRY1, SRSF9, STAG2, STARD4, STC2, SUN1, TAF1, TAF1L, TAX1BP1, TBC1D15, TBC1D8B, TBCEL, TCF12, TCP11L2,
TDP1, TEC, TECTA, TESK2, TET2, TFB1M, TFDP2, TFRC, TGFB2, THBS4, THSD1, TIPARP, TK1, TLE6, TMCC1, TMED6, TMEFF1, TMEM121B, TMEM123, TMEM144, TMEM145, TMEM164, TMEM243, TMEM269, TMEM45A,
TMEM64, TMEM87B, TMEM95, TMF1, TNFAIP8, TNFRSF10A, TNFRSF10B, TNFRSF10C, TNFRSF10D, TNIP1, TNXA, TNXB, TOP2B, TPD52, TPI1, TPTEP2-CSNK1E, TRAM2, TRIM66, TRIM8, TUFT1, TXK, TXNDC16, TXNDC17, TXNRD1, TXNRD3,
UACA, UAP1, UBA6, UBE2O, UFSP2, UGP2, ULK1, ULK2, UNC5CL, UPP1, UPRT, USP28, USP9X, VEGFA, VGLL4, VKORC1, VPS26C, WASF2, WASHC3, WBP4, WDR26, WDR41, WDR45B, WDR54, WFDC3,
WIPI1, WSB1, XPNPEP1, YEATS2, ZBTB1, ZBTB21, ZBTB25, ZBTB44, ZC3H6, ZC3HAV1L, ZDBF2, ZER1, ZMYM2, ZNF185, ZNF250, ZNF292, ZNF395, ZNF511, ZNF608, ZNF654, ZNF709, ZNRF1, ZSWIM4, ZSWIM5, ZSWIM6

Gene set: PMC7925689-41467 2021 21687 MOESM5 ESM.xlsx-90min UP Genes Vs Published UP-Unnamed 1
Study: PMC7925689
